GO term: cerebellar granule cell precursor tangential migration
Species: Mus musculus
Database: Gene Ontology annotations
Description: The early migration of granule cell precursors in which cells move orthogonal to the direction of radial migration and ultimately cover the superficial zone of the cerebellar primordium.
Identifier: GO:0021935
Parent terms: is a hindbrain tangential cell migration
Aspect: biological process
Evidence codes: IMP mutant phenotype

Genes annotated directly (2):
- Plxna2 (plexin A2): acts upstream of or within, IMP PMID:18327254
- Ttbk2 (tau tubulin kinase 2): involved in, IMP (part of cerebellar granular layer development; part of cerebellum development) PMID:26323690
